# cataract 31 multiple types

Organism: Homo sapiens
Source: Alliance of Genome Resources disease annotations
Evidence codes: IAGP association of genotype and phenotype

A cataract that has material basis in heterozygous mutation in the CHMP4B gene on chromosome 20q11.

Associated genes (1):
- CHMP4B (charged multivesicular body protein 4B): implicated, IAGP

Identifier: DOID:0110265
Synonyms: CHMP4B-RELATED DISORDER; CPP3; CTPP3; CTRCT31; posterior polar cataract 3
Parent terms: is a autosomal dominant disease; is a cataract
